ZXDA (zinc finger X-linked duplicated A)
Homo sapiens, ChEA3 tissue library, retina

Content: genes co-expressed with the factor in samples of this tissue

Co-expressed genes (300):
CH17-184J24.1, DDX60, OR1H1P, PTPN20CP, IQCH, CBY2, CLEC6A, GGT4P, CCDC169-SOHLH2, RPL3P12, ACTBP9, DNAJA1P6, HMGA1P6, RP13-210D15.8, RP11-32B5.2, RP1-241P17.7, HSPD1P2, RP11-345E19.2, RP4-592A1.2, RPA2P2, ACTBP1, RP11-132E11.3, HNRNPA1P42, BAK1P1, OR2S1P,
TSKS, ABCD1P3, GGT2P, HMGB3P27, RP3-428A13.1, RP3-388N15.2, RP11-490D19.8, RP11-343B22.2, RP11-10L12.1, RP1-215K18.4, SPDYC, RP11-259P15.1, PDE4DIPP1, GAPDHP27, CCNB1IP1P3, RP11-417L14.1, RP11-453N3.7, RP5-937E21.1, GAPDHP15, RP11-750I4.2, TRMT112P1, UBE2V1P11, MAG, OR10J1, FKBP4P8,
CTD-2314B22.2, RP11-340M11.1, RP11-435I3.1, POM121L8P, OR5G1P, RP11-483E23.7, TAAR2, FKBP4P2, RP11-452D2.1, HNRNPA1P65, GAL3ST1, RP11-341A22.1, IGHV1OR15-9, RPSAP62, IGHD3-16, LINC03052, CTD-2319I12.9, AP000361.2, ELK1P1, HAUS4P1, OR5BN2P, RP5-964H19.4, IGKJ3, TCP11X1, SS18L2P2,
RP11-178C3.7, RP11-697E23.1, RP11-95P2.4, RP11-557C9.3, TRAV15, RP11-486M3.2, RP3-455E7.1, SDHCP1, DEFB112, RAB9BP1, RP11-405F3.2, RP11-568J23.7, RP1-43O17.1, AKR1C6P, OR10H1, OR4R2P, RPL32P34, OR10X1, RP11-758I14.2, GPM6BP3, VN1R7P, TXNP7, DPH3P2, MTCYBP8, TRBV9,
AC007969.4, OR11H2, RP11-132M7.2, RP11-191A15.4, CSTP2, HMGB3P5, KRTAP4-5, CTD-2282P23.1, RP11-388E23.4, BNIP3P41, DUSP5P2, OR51A2, SRRM1P2, RP11-294L11.1, CYP2A7P1, MTND1P33, RP11-192C21.3, SLC20A1P1, BNIP3P32, SOHLH1, CTC-457E21.5, MRRFP1, ANP32BP1, OR4A46P, MAPRE1P3,
IGLV2-33, IGLV10-67, RP11-382N13.1, IGKV1D-33, CEACAM21, CTD-2117L12.3, RP11-395A23.1, OR4K5, VN1R66P, RPEP2, RP11-1036E20.7, RP11-471G13.2, AC008850.3, ADAM6, AP000351.13, RP4-775C13.1, RPS7P12, B3GNT2P1, RP11-72M10.2, RP11-314A15.2, IGHV3-63, GAPDHP53, AC106883.1, ARL2BPP7, PRKACG,
HSPE1P14, RP11-558F24.2, RP11-152F13.10, OR5F2P, OR2Q1P, OR7E5P, TTC24, RP11-483E23.9, HNRNPA1P37, REXO1L8P, ADAM20P3, RP3-455H14.1, TRDJ2, RP11-397G17.1, IGLL4P, PCMTD1P1, OR8H2, RP1-102E24.6, RP11-459O16.7, MTND3P5, RP11-298E10.1, SNRPGP6, BNIP3P35, AC013269.5, KRT83,
GS1-600G8.4, NTF6A, RNGTTP1, HDGFL1, TAAR9, GPR174, OR5D14, RP11-101K23.1, NPM1P11, SLC9A3P2, AC136616.1, RP11-560A7.1, ERVW-2, IGKV1OR2-2, RP5-836E8.1, RP11-149F8.4, TPSD1, RP11-56P9.4, OR4C15, NTF6G, CTD-2561J22.1, RP11-169K19.1, RP11-576N17.4, ATP6V0CP2, HNRNPA1P71,
MTND3P17, AL662852.1, AL929561.1, BX248413.1, CR388407.1, CR547123.1, CR933783.1, AP000593.6, RP11-566K19.5, MRPL50P2, KLHL10, KRTAP13-1, GJA10, AC016561.1, FABP12P1, RP11-472E5.3, MTCO2P20, AWAT1, TSPY5P, MIPEPP2, MTND6P12, OR5H8, TRIM64, OR5D18, OR7E46P,
HSD3BP1, RP11-613F22.7, SOCS5P2, RP11-955H22.2, SNRPGP11, SYF2P1, FRG2IP, IGKV1D-32, ADGRE3, ARL2BPP6, RPL31P33, CTD-2049O17.1, RASAL3, RP4-633H17.2, RP11-212J19.1, RP11-547M24.1, RP3-358H7.1, KLF3P2, RP4-742C19.12, OR10G1P, SOFU1, RP11-104C4.2, RP11-88E18.1, OR13F1, CLDN25,
OR4F5, DDX6P1, RP11-681N23.1, MARK2P11, RP11-393B14.2, AC019097.7, RPSAP34, SP7, API5P2, RP3-359N14.1, GOLGA6L17P, RP11-386M24.1, RP11-266I3.7, C11orf21, IGLVIV-66-1, RP11-216M21.4, MRPS15P1, HTR1E, DUX4L45, GAPDHP70, MTND2P14, OR10D3, OR10H5, RP11-438P9.2, OR8U1,
SPACA5, Z95114.7, RP11-293B7.1, RP11-812E19.10, OR4X1, OR4A41P, SLC2AXP1, PRR9, GPBAR1, POLR3GP2, RP11-289I10.3, RPS20P20, AC005094.2, BTG4P1, CHRNA9, RP11-284B18.3, OR51A4, MYO5BP1, SERBP1P1, DPP3P1, VN1R4, CTD-2353N24.1, OR55B1P, FTH1P10, RPS27P5
